Organism: Mus musculus
Source: Gene Ontology annotations
Aspect: biological process
Evidence codes: ISO sequence orthology

Genes annotated directly (1):
- Selp (selectin, platelet): involved in, ISO

Further genes annotated to more specific terms (46):
Capn1, Ptafr, Ptger3, Elane, Fut7, Bcr, Chst2, Mdk, Jam3, Sele, Cd47, Sell, Med23, St3gal4, Fut4, Ccl28, Il27ra, Gcnt1, Ccr2, Ripk3, Ripor2, Ccl21b, Ptger4, Ccl25, Ccl2,
Cxcl12, Pdgfd, Adam8, Itga4, Thy1, Cd99l2, Chst4, Icam1, Plvap, Cd99, Ccl21a, Fut9, Pawr, Il1r1, Abr, Pecam1, Gp1ba, Fadd, Plcb1, Ager, Lyve1

GO term: regulation of cellular extravasation
Any process that modulates the frequency, rate, or extent of cellular extravasation.
Identifier: GO:0002691
Parent terms: is a regulation of leukocyte migration
Regulates: regulates cellular extravasation
Child terms with annotated genes: negative regulation of cellular extravasation (11); positive regulation of cellular extravasation (23); regulation of leukocyte tethering or rolling (22); regulation of neutrophil extravasation (10); regulation of T cell extravasation (6); regulation of eosinophil extravasation (1); regulation of monocyte extravasation (6)
